phosphatidylinositol 3-kinase catalytic subunit binding
Canis lupus familiaris, Gene Ontology annotations

Binding to the catalytic subunit of a phosphatidylinositol 3-kinase. The catalytic subunit catalyzes the addition of a phosphate group to an inositol lipid at the 3' position of the inositol ring.

Identifier: GO:0036313
Synonyms: PI3K catalytic subunit binding
Parent terms: is a kinase binding; is a phosphatidylinositol 3-kinase binding
Aspect: molecular function
Evidence codes: IEA electronic annotation

Genes annotated directly (1):
- SACK1B (scaffolding CK1 anchoring protein B): enables, IEA
